Organism: Homo sapiens
Source: Harmonizome dataset Pathway Commons Protein-Protein Interactions
Set type: interacting protein
Association: protein-protein associations from low-throughput or high-throughput protein-protein interaction data
Measurement: association by data aggregation

Genes (14):
APP, CUL3, CUL4B, HNF4A, MAGI3, PDCD2, PSME3, UBC, USP43, VPS35, WDR3, YWHAB, YWHAE, YWHAH

Gene list: FN3KRP
fructosamine 3 kinase related protein. A high concentration of glucose can result in non-enzymatic oxidation of proteins by reaction of glucose and lysine residues (glycation). Proteins modified in this way are less active or functional. This gene encodes an enzyme which catalyzes the phosphorylation of psicosamines and ribulosamines compared to the neighboring gene which encodes a highly similar enzyme, fructosamine-3-kinase, which has different substrate specificity. The activity of both enzymes may result in deglycation of proteins to restore their function. Alternative splicing results in multiple transcript variants. [provided by RefSeq, Mar 2012] (NCBI Entrez Gene Database, 79672)
Link: http://www.ncbi.nlm.nih.gov/gene/79672
